Disease: keratosis linearis-ichthyosis congenita-sclerosing keratoderma syndrome
Species: Homo sapiens
Database: GenCC gene-disease validity submissions
Identifier: MONDO:0011169

Genes (1):
- POMP (proteasome maturation protein): moderate (autosomal recessive, Ambry Genetics); strong (autosomal recessive, Labcorp Genetics (formerly Invitae)) PMID:20226437 PMID:27503413; supportive (autosomal recessive, Orphanet) PMID:20226437; limited (autosomal recessive, G2P) PMID:20226437; 1 more
